GO term: positive regulation of triglyceride catabolic process
Species: Saccharomyces cerevisiae S288C
Database: Gene Ontology annotations
Description: Any process that increases the frequency, rate, or extent of the chemical reactions and pathways resulting in the breakdown of triglyceride.
Identifier: GO:0010898
Synonyms: positive regulation of triacylglycerol catabolic process
Parent terms: is a regulation of triglyceride catabolic process; is a positive regulation of lipid catabolic process; is a positive regulation of triglyceride metabolic process
Regulates: positively regulates triglyceride catabolic process
Aspect: biological process
Evidence codes: IGI genetic interaction; IMP mutant phenotype

Genes annotated directly (1):
- CDC28 (cyclin-dependent serine/threonine-protein kinase CDC28): involved in, IGI with TGL4 PMID:19150427; IMP PMID:19150427
